Organism: Caenorhabditis elegans
Source: WormBase phenotype annotations

Genes whose perturbation gives this phenotype (1):
- vab-8 (Kinesin-like protein vab-8): (allele) WB:WBVar00143682

Phenotype: posterior body thin
The posterior part of the worm exhibits a reduced girth compared to a control animal of the same developmental stage.
Identifier: WBPhenotype:0000794
Parent terms: is a posterior body morphology variant
